Disease: prediabetes syndrome
Species: Homo sapiens
Database: Rat Genome Database disease ontology annotations
Description: A glucose metabolism disease that is characterized by blood glucose levels are high, but not high enough to be classified as type 2 diabetes.
Identifier: DOID:11716
Synonyms: prediabetes; prediabetic state; prediabetic states
Parent terms: is a glucose metabolism disease; is a diabetes mellitus
Evidence codes: IAGP association of genotype and phenotype; IDA direct assay; ISO sequence orthology

Genes annotated directly (18):
- MFN2 (mitofusin 2): ISO PMID:27521417
- IL15 (interleukin 15): ISO PMID:11832994
- HLA-DRA (major histocompatibility complex, class II, DR alpha): ISO PMID:3142800
- UCP1 (uncoupling protein 1): ISO PMID:12659879
- SIRT3 (sirtuin 3): ISO PMID:24361842
- AGT (angiotensinogen): ISO PMID:23322513
- PPARGC1A (PPARG coactivator 1 alpha): ISO PMID:24361842
- UCP3 (uncoupling protein 3): IDA PMID:17587402; ISO PMID:12659879
- PTPRN2 (protein tyrosine phosphatase receptor type N2): IDA PMID:15004204
- SLC4A2 (solute carrier family 4 member 2): ISO PMID:24105628
- RELB (RELB proto-oncogene, NF-kB subunit): ISO PMID:10630383
- KCNJ11 (potassium inwardly rectifying channel subfamily J member 11): ISO PMID:18001323
- SLC4A8 (solute carrier family 4 member 8): ISO PMID:24105628
- GCG (glucagon): IDA PMID:19654434
- CCR2 (C-C motif chemokine receptor 2): IAGP PMID:18096169
- IL6 (interleukin 6): IDA PMID:19442860
- PDX1 (pancreatic and duodenal homeobox 1): ISO PMID:17673521
- CALCA (calcitonin related polypeptide alpha): ISO PMID:19152794
